Gene set: GOMF_CYTOSKELETON_NUCLEAR_MEMBRANE_ANCHOR_ACTIVITY
Species: Homo sapiens
Database: MSigDB 2026.2.Hs, GO molecular function
Description: cytoskeleton-nuclear membrane anchor activity
Exact source: GO:0140444

Members (6):
SYNE2 SUN2 SUN1 AKAP6 SYNE3 SYNE1
